DISORGANIZATION, MOUSE, HOMOLOG OF
Mus musculus, Enrichr library DisGeNET

Set type: genes associated with a disease
Resource: https://www.disgenet.org

Genes (12):
Dyrk1a, Ets2, Etv6, Gata1, Tbx1, Psen1, Rcan1, Runx1, Scn1a, Sim2, Slc2a1, Sod1
